Organism: Homo sapiens
Source: Harmonizome dataset Roadmap Epigenomics Histone Modification Site Profiles (part 1 of 2)
Set type: histone modification site profile
Association: gene-histone modification site profile associations by modification of histone near gene in cell or tissue
Measurement: histone DNA-binding by ChIP-seq

Genes (3327):
AARSD1, ABCA15P, ABCA2, ABCC11, ABCE1, ABHD17B, ABI1, ABI3, ABLIM2, ABO, ABRACL, ABTB1, ABTB2, ACAA2, ACAD10, ACAD9, ACADM, ACAT2, ACBD6, ACCS, ACER3, ACKR1, ACOT1, ACOT13, ACP2,
ACP5, ACP7, ACSBG1, ACSL3, ACSM6, ACSS2, ACSS3, ACTR3B, ACTR5, ACVR2A, ACVR2B, ACY1, ADAM19, ADAM28, ADAMTS12, ADAMTS16, ADAMTS19, ADAMTS6, ADAMTS9-AS2, ADAMTSL1, ADAT2, ADCYAP1R1, ADD2, ADGRA3, ADGRD2,
ADGRG6, ADGRL2, ADI1, ADK, ADM2, ADO, ADORA2A, ADPGK, ADRB2, AFAP1, AFG1L, AFG3L1P, AGA, AGAP1, AGBL5, AGFG1, AGK, AGL, AGMAT, AGO4, AHCTF1, AHCYL2, AHSA2P, AIDA, AIFM2,
AIG1, AK3, AK5, AKAP1, AKAP10, AKAP7, AKAP9, AKIRIN2, AKR1A1, ALCAM, ALDH1L1, ALDH5A1, ALDH6A1, ALDH9A1, ALG2, ALG3, ALG6, ALG8, ALLC, ALS2, AMBP, AMDHD1, AMPD2, AMPD3, ANAPC1,
ANAPC10, ANAPC11, ANAPC13, ANAPC16, ANAPC4, ANAPC7, ANG, ANGPT1, ANKDD1A, ANKHD1, ANKHD1-EIF4EBP3, ANKIB1, ANKK1, ANKMY2, ANKRD1, ANKRD12, ANKRD13A, ANKRD13C, ANKRD13C-DT, ANKRD17, ANKRD27, ANKRD34B, ANKRD45, ANKRD50, ANKS3,
ANKZF1, ANLN, ANO4, ANO6, ANP32E, ANTXR1, ANXA4, AOPEP, AP1G1, AP2B1, AP3B2, AP3D1, AP3M1, AP3S1, AP5Z1, APBB3, APC, APCDD1L, APEX1, APIP, APOBEC3B, APOC1P1, APOE, APOM, APPBP2,
APRT, APTX, AQP11, ARFGAP2, ARFIP1, ARFIP2, ARGLU1, ARHGAP1, ARHGAP10, ARHGAP12, ARHGAP18, ARHGAP19, ARHGAP19-SLIT1, ARHGAP22, ARHGAP25, ARHGAP29, ARHGAP32, ARHGAP5, ARHGAP5-AS1, ARHGEF19, ARHGEF28, ARHGEF4, ARHGEF40, ARID4A, ARIH1,
ARIH2, ARIH2OS, ARL1, ARL15, ARL5B, ARL6IP6, ARMC3, ARMCX5, ARMCX5-GPRASP2, ARMH1, ARPC5L, ARPP19, ARRDC4, ASAP3, ASB16, ASB16-AS1, ASB3, ASCC3, ASCL1, ASH2L, ASNSD1, ASPHD1, ASPM, ASRGL1, ASTE1,
ASXL2, ASXL3, ATAD1, ATAD2, ATAD5, ATE1, ATF2, ATF4, ATF7IP, ATG10, ATG101, ATG14, ATG4C, ATG5, ATG7, ATG9A, ATIC, ATM, ATOH1, ATOX1, ATP13A2, ATP1A1-AS1, ATP1B3, ATP23, ATP2B4,
ATP5MG, ATP6V0E1, ATP6V1A, ATP6V1C1, ATP8A2, ATPSCKMT, ATRNL1, ATXN1L, ATXN7L1, AUNIP, AURKA, AZI2, B3GALNT1, B3GAT1, B3GNT1, B4GALT2, B4GALT3, B9D2, BACH2, BAG1, BAG2, BAG4, BARD1, BASP1, BASP1-AS1,
BATF2, BBC3, BBIP1, BBLN, BBOX1, BCAS2, BCAS3, BCAT1, BCAT2, BCCIP, BCKDHA, BCKDK, BCL9, BCRP3, BDH1, BDNF-AS, BEND6, BEST1, BET1, BET1L, BFAR, BICD2, BIN2, BIN3, BKGD,
BLM, BLOC1S2, BLOC1S6, BLTP2, BLVRB, BMPR2, BMS1, BNIP3L, BOC, BOLA3, BOLA3-DT, BORCS7, BORCS7-ASMT, BRAF, BRAP, BRCA2, BRD8, BRIX1, BROX, BSCL2, BSDC1, BSX, BTAF1, BTBD1, BTBD17,
BTBD8, BTBD9, BTC, BTD, BTF3, BTF3L4, BTG4, BTN1A1, BTN2A1, BTN2A3P, BUB1B, BUD31, BZW2, C10orf120, C10orf88, C11ORF48, C11orf58, C11orf71, C12orf60, C14orf119, C15orf40, C17orf107, C18ORF21, C18orf63, C19orf48P,
C1D, C1GALT1, C1orf116, C1orf210, C1orf74, C1R, C1RL-AS1, C1S, C21orf58, C21orf91, C22orf39, C2CD3, C2orf42, C2orf68, C2orf69, C2orf81, C3orf80, C4orf36, C5orf22, C5orf34, C6orf132, C8orf34, C9orf85, CA11, CA13,
CA14, CA5BP1, CAAP1, CABLES1, CABYR, CACNA2D1, CACNB4, CACTIN, CACYBP, CAD, CADM2, CADPS2, CAHM, CALCB, CALHM6, CAMK2D, CAMK4, CAMKK2, CAND1, CANX, CAP1, CAP2, CAPG, CAPN14, CAPRIN1,
CAPRIN2, CAPZA1, CAPZB, CARD8-AS1, CARMIL1, CARMIL3, CARS1, CASC3, CASP3, CASP6, CASP7, CASP8AP2, CASP9, CAV2, CBLB, CBX1, CBX3, CBX5, CBY1, CC2D1B, CCDC112, CCDC117, CCDC121, CCDC122, CCDC141,
CCDC159, CCDC163, CCDC167, CCDC171, CCDC174, CCDC177, CCDC186, CCDC25, CCDC28A, CCDC3, CCDC33, CCDC43, CCDC51, CCDC59, CCDC66, CCDC86, CCDC87, CCDC90B, CCL2, CCNB2, CCNC, CCND2, CCNG1, CCNH, CCNI2,
CCP110, CCPG1, CCS, CCSER1, CCT2, CCT3, CCT4, CCT5, CCT6A, CCT6B, CD109, CD300LB, CD9, CDC14A, CDC26, CDC27, CDC45, CDC50A, CDC6, CDC7, CDCA5, CDCA7, CDCA7L, CDH11, CDH22,
CDIN1, CDIP1, CDK12, CDK16, CDK17, CDK19, CDK2AP2, CDK5R2, CDK5RAP2, CDK5RAP3, CDKAL1, CDKL2, CDKN2A-AS1, CDKN2AIP, CDNF, CDO1, CDON, CDR2, CDS2, CEBPZ, CELF1, CELSR2, CENATAC, CENPA, CENPB,
CENPBD1P, CENPH, CENPK, CENPL, CENPM, CENPP, CENPQ, CEP120, CEP170B, CEP350, CEP41, CEP44, CEP68, CEP70, CEP76, CEP78, CEP83, CEP85, CEP89, CES3, CFAP20, CFAP298, CFAP418, CFAP44, CFAP90,
CFDP1, CFL1P1, CGNL1, CGREF1, CHCHD4, CHCHD5, CHCHD6, CHD2, CHGB, CHI3L1, CHMP3, CHMP4A, CHMP5, CHPT1, CHST11, CHST3, CHST6, CHSY3, CHUK, CHURC1, CHURC1-FNTB, CIB4, CIDECP1, CIMAP3, CIMIP5,
CIP2A, CIPC, CISD1, CISD2, CKAP2, CKB, CKLF, CKLF-CMTM1, CKMT2, CKS2, CLASP1, CLCN2, CLDN4, CLDN7, CLEC14A, CLEC9A, CLK1, CLN3, CLN5, CLN6, CLPX, CMC1, CMC2, CMSS1, CMTM2,
CMTM6, CMTR1, CNBP, CNMD, CNN1, CNN3, CNNM2, CNOT1, CNOT2, CNOT4, CNOT7, CNOT8, CNOT9, CNPPD1, CNPY2, CNPY3, CNPY4, CNR2, CNTLN, COA4, COCH, COG8, COL14A1, COL21A1, COL22A1,
COL24A1, COL25A1, COLCA1, COMMD2, COPA, COPE, COPG1, COPZ1, COQ10B, COQ5, COQ7, COQ8A, COQ8B, CORO1A, CORO1C, CORT, COX16, COX17, COX18, COX20, COX7C, COXFA4, CPNE1, CPNE8, CPPED1,
CPSF2, CPSF3, CPSF6, CPSF7, CRABP1, CRADD, CREBBP, CREBL2, CREBZF, CRELD1, CREM, CRHBP, CRIP3, CRK, CRY2, CRYBA2, CRYBB2P1, CRYGN, CRYZ, CRYZL1, CSDE1, CSF3, CSMD1, CSNK1A1L, CSNK1G1,
CSNK1G3, CST2, CSTF1, CSTF2T, CSTF3, CTAGE7P, CTC1, CTCF, CTDSPL2, CTH, CTNNA2, CTNNAL1, CTNNB1, CTPS1, CTSC, CTSL, CTTN, CUL1, CWC25, CWC27, CX3CL1, CXADR, CXCL1, CXCL3, CXXC4,
CYB561A3, CYB5B, CYB5D1, CYB5R1, CYB5R5, CYBA, CYCS, CYP1B1, CYP27C1, CYP4V2, CYP51A1, CYRIA, DACH1, DAGLB, DALRD3, DANCR, DAP3, DAPK2, DARS1, DARS2, DBI, DBT, DCAF10, DCAF12, DCAF12L1,
DCAF4, DCAF6, DCHS2, DCP1A, DCP1B, DCPS, DCTN4, DCTN6, DCUN1D5, DDAH2, DDHD1, DDIT3, DDOST, DDX21, DDX23, DDX27, DDX39B, DDX46, DDX49, DDX5, DDX50, DDX6, DECR1, DEDD, DEGS1,
DEMA1, DEPDC5, DEPP1, DERL2, DERL3, DESI1, DGCR6L, DGKA, DGKG, DGKI, DHCR24, DHCR7, DHX15, DHX30, DHX36, DHX38, DHX40, DHX8, DHX9, DIO3OS, DIPK2A, DIS3L, DISC1, DKKL1, DLG4,
DLX3, DMAC2L, DMAP1, DMC1, DNAAF10, DNAAF19, DNAAF5, DNAH11, DNAI4, DNAJA2, DNAJA3, DNAJB1, DNAJB11, DNAJB12, DNAJB9, DNAJC11, DNAJC13, DNAJC15, DNAJC17, DNAJC18, DNAJC27, DNAJC27-AS1, DNAJC3, DNAJC9, DNAJC9-AS1,
DNM1, DNTTIP2, DOCK7, DOK5, DPAGT1, DPH3, DPPA2, DPY19L2P4, DPY19L4, DPY30, DPYSL3, DPYSL5, DQX1, DRAM1, DRC1, DRC5, DRC8, DRG1, DROSHA, DSC2, DSN1, DSP, DSTNP2, DTX3, DTX3L,
DUS2, DUSP11, DUSP13B, DUSP14, DUSP16, DUSP26, DUSP28, DUT, DVL3, DXO, DYNC1LI1, DYNC1LI2, DYNC2H1, DYNLL1, DYNLL2, DYNLT1, DYNLT5, DZANK1, DZIP1L, DZIP3, E2F4, E2F5, E2F7, ECE2, ECH1,
ECI1, ECI2, EDC3, EDEM2, EDNRA, EDRF1, EED, EEF1AKMT1, EEF1AKMT2, EEF1AKMT3, EEF1B2, EFCAB10, EFCAB11, EFNA2, EFNA3, EGFL7, EHBP1, EHD1, EID3, EIF1, EIF2AK4, EIF2B5, EIF2S1, EIF2S2, EIF2S3,
EIF3L, EIF4E2, EIF4EBP2, EIF4G2, EIF5, EIF6, ELAPOR2, ELL2, ELL3, ELOF1, ELOVL6, ELP1, ELP3, EMB, EMC9, EMP1, EMSY, ENHO, ENO1, ENO2, ENPP5, EPHA4, EPM2AIP1, EPSTI1, ERAP1,
ERC1, ERCC6L2, ERCC8, ERGIC2, ERGIC3, ERICH5, ERICH6, ERLEC1, ERLIN1, ERMN, ERN1, ERP29, ESCO1, ESRP1, ESRRG, ETF1, ETHE1, ETNK1, ETV1, ETV3L, ETV5, EVC2, EWSR1, EXD1, EXOC7,
EXOSC10, EXOSC7, EXPH5, EXTL1, EYA1, EYA3, F11R, FAAH, FAAP24, FABP5, FAH, FAIM, FAIM2, FAM110C, FAM120B, FAM161A, FAM162A, FAM162B, FAM181A-AS1, FAM184B, FAM215A, FAM222B, FAM234A, FAM3A, FAM47E,
FAM47E-STBD1, FAM50B, FAN1, FANCD2, FANCG, FANCI, FANCL, FARP1, FARS2, FAS, FASTKD2, FASTKD4, FAT4, FAU, FBL, FBN1, FBN2, FBXL18, FBXL19, FBXL19-AS1, FBXL20, FBXO17, FBXO22, FBXO28, FBXO30,
FBXO33, FBXO42, FBXO8, FBXW4, FCHSD1, FCSK, FDFT1, FDXR, FECH, FEN1, FGD1, FGD6, FGF12, FGFR4, FHIP1A, FIGN, FKBP1B, FKBP8, FLACC1, FLCN, FLJ36777, FLJ37035, FLJ42351, FLNB, FLRT2,
FLVCR1, FLVCR1-DT, FMC1, FMO4, FN1, FNBP1L, FNBP4, FNDC3A, FNDC4, FNIP1, FNTA, FOSB, FOSL1, FOXA3, FOXG1, FOXH1, FOXI2, FOXL2, FOXL2NB, FOXN2, FOXN3, FOXRED1, FRAT2, FRMPD1, FSD1L,
FSIP2, FST, FSTL5, FTSJ3, FUBP1, FUCA1, FUT9, FXR1, FXYD6, FXYD6-FXYD2, FYB2, FYCO1, FZD4, FZD8, G3BP1, G3BP2, G6PC3, GABARAP, GABARAPL1, GABPA, GABPB1, GABPB2, GABRA5, GABRB1, GABRB3,
GAD2, GADD45A, GAL3ST1, GALNT18, GALR3, GALT, GAN, GANC, GAPDH, GAREM1, GAREM2, GARIN5A, GARS1, GAS1, GAS5, GATA6, GATAD2B, GATC, GATD3, GBA1LP, GBA2, GCDH, GDE1, GDPD2, GEMIN6,
GEMIN7, GET4, GFOD2, GFRA1, GGA1, GGCT, GGPS1, GH2, GHDC, GHITM, GHR, GINS1, GIPC1, GIPC2, GJA4, GJB7, GJC2, GJD2, GLA, GLB1L, GLDN, GLI2, GLIPR1L2, GLOD4, GLRA3,
GLRB, GLT1D1, GM2A, GMFB, GMNN, GNA13, GNA14, GNAS-AS1, GNB1L, GNB2, GNG2, GNG3, GNGT2, GNL3L, GNPNAT1, GNRH2, GOLGA3, GOLGA4, GOLGA7, GOLGA7B, GOLGB1, GOLT1A, GOLT1B, GORAB, GOSR2,
GOT1, GOT2, GPATCH2, GPATCH4, GPBAR1, GPM6B, GPR108, GPR161, GPR180, GPR26, GPR37, GPR4, GPR63, GPR83, GPX1, GPX7, GRAMD1A, GRAMD4, GRB10, GREM1, GRIP1, GRIPAP1, GRK6, GRSF1, GRWD1,
GSR, GSTCD, GSTO1, GSTO2, GSTT1, GSX1, GTF2B, GTF2H1, GTF3C2, GTF3C6, GTPBP10, GTPBP2, GUCA2A, GUF1, GUK1, GXYLT1, GXYLT2, GZMM, H1-0, H1-9P, H2AC15, H2AC20, H2AC4, H2AC8, H2AZ2,
H2BC10, H2BC12, H2BC15, H2BC3, H2BC5, H2BC8, H3C3, H4C8, H4C9, HACD1, HACD4, HACL1, HACL2, HAP1, HAS2, HAUS2, HAUS4, HAUS6, HAX1, HBS1L, HCN1, HCST, HDAC1, HDAC2, HDAC6,
HDDC3, HDHD2, HDLBP, HECW2, HELQ, HEMK2, HERC1, HERC6, HERPUD1, HES3, HES4, HEXA-AS1, HEXB, HIF3A, HIGD2A, HILPDA, HIPK3, HIRIP3, HLA-E, HMBOX1, HMCES, HMCN1, HMG20A, HMGB2, HMGCL,
HMGN2, HMGN4, HMMR, HNRNPA0, HNRNPA1, HNRNPA1P10, HNRNPAB, HNRNPC, HNRNPD, HNRNPDL, HNRNPH2, HNRNPH3, HNRNPK, HNRNPU, HNRNPUL2, HNRNPUL2-BSCL2, HOTAIRM1, HOXA2, HPS1, HPS5, HPX, HS1BP3, HS2ST1, HS3ST1, HS3ST3A1,
HS3ST4, HS3ST6, HS6ST3, HSBP1, HSD17B14, HSF2BP, HSP90AA1, HSPA12A, HSPA14, HSPA2, HSPA4L, HSPA5, HSPB7, HTATIP2, HTR1B, HTRA2, HVCN1, HYCC2, HYI, IARS1, IBA57, IBTK, ICAM2, ICAM3, ICAM5,
ICE2, IDH2, IDI1, IDNK, IFIH1, IFIT5, IFITM3, IFNGR1, IFNLR1, IFRD1, IFT70A, IFT80, IFT88, IGF2BP1, IGF2BP2, IGFLR1, IGSF3, IGSF9B, IKZF4, IL10, IL10RA, IL13, IL17B, IL20RB, IL23A,
IL5RA, IL6R, ILDR1, ILF3, IMMP2L, INA, INAFM1, INAVA, ING3, INHBE, INKA2, INO80E, INPP5J, INTS10, INTS12, INTS14, INTS2, INTS4, INTS7, INTS9, IP6K2, IPO11, IPO13, IPO7, IPPK,
IQUB, IRAK1BP1, IRF2, IRF6, IRGM, IRS2, IRX3, ISG20, ISL2, ISM2, ITFG2, ITGA2, ITGA4, ITGAV, ITGB8, ITIH4, ITLN1, ITLN2, ITM2B, ITPKC, ITPR1, ITPRIPL1, ITPRIPL2, IVNS1ABP, IWS1,
IZUMO1, JAK2, JDP2, JMJD1C, JMJD7, JMJD7-PLA2G4B, JPH2, JPT1, JPX, JTB, JUN, KANK1, KATNA1, KATNIP, KAZALD1, KBTBD4, KCNC4, KCNE3, KCNJ1, KCNJ3, KCNK1, KCNK12, KCNK13, KCNK9, KCNMB4,
KCNS3, KCTD10, KCTD3, KDF1, KDM1A, KDM2B, KDM4A, KDM8, KDR, KGD4, KHDC4, KIAA0753, KIAA1143, KIAA1328, KIF15, KIF20A, KIF25, KIF2A, KIF3C, KIF5A, KIF9, KIT, KL, KLC1, KLC4,
KLHDC1, KLHDC7A, KLHL18, KLHL21, KLHL24, KLHL27, KLHL36, KLHL42, KLHL8, KLK10, KLK4, KLK6, KLK8, KMT2A, KMT2E, KNL1, KNSTRN, KNTC1, KPNA3, KPNA4, KPNA5, KPNB1, KPTN, KRIT1, KRR1,
KRT17, KTN1, KTN1-AS1, KYAT3, L2HGDH, L3MBTL2, LACC1, LAG3, LAMA2, LAMB2, LAMC2, LAMTOR2, LAMTOR5, LANCL2, LARP1, LARP6, LARS1, LARS2, LAYN, LCA5, LCN1, LCN15, LCTL, LDHA, LDHB,
LDLR, LDLRAD3, LEF1, LEKR1, LENG1, LENG8, LEO1, LETMD1, LGALS3BP, LGALS8-AS1, LGI2, LGR4, LHFPL3, LHX5, LILRB5, LIM2, LIN52, LIN7C, LINC00324, LINC00339, LINC00466, LINC00467, LINC00469, LINC00473, LINC00487,
LINC00526, LINC00574, LINC00612, LINC01011, LINC01465, LINC01550, LINC01621, LLGL1, LLGL2, LLPH, LMAN2L, LMBR1L, LMBRD1, LMNB1, LMO3, LMOD1, LOC100128164, LOC100128288, LOC100128398, LOC100129518, LOC100131289, LOC100132111, LOC100133315, LOC100270746, LOC100271832,
LOC100287042, LOC100288846, LOC100288974, LOC100289361, LOC100506083, LOC100506178, LOC100506368, LOC100506472, LOC100506713, LOC100506804, LOC100507250, LOC100507462, LOC100507564, LOC100507634, LOC100630918, LOC113230, LOC145783, LOC153684, LOC283332, LOC284023, LOC284379, LOC284648, LOC286189, LOC339803, LOC339874,
LOC344967, LOC374443, LOC389033, LOC400940, LOC440600, LOC440700, LOC645434, LOC646626, LOC653486, LOC728752, LOC730102, LOC731424, LOC93622, LOX, LOXHD1, LPAR3, LPIN3, LPP-AS2, LRATD2, LRBA, LRCH3, LRIF1, LRIG3, LRP3, LRP5,
LRP6, LRPPRC, LRR1, LRRC14B, LRRC4, LRRC40, LRRC4B, LRRC52, LRRC57, LRRC8B, LRRN1, LRRTM3, LRSAM1, LSAMP, LSM1, LSM10, LSM14A, LSM3, LSR, LTBR, LUC7L3, LUZP1, LYPD6, LYRM4, LYVE1,
M6PR, MACROD1, MAD2L1BP, MAEL, MAF, MAFK, MAGED1, MAGOH, MAGT1, MAL2, MAMDC4, MAN2A1, MAN2A2, MANBA, MANBAL, MAP2K6, MAP3K20, MAP3K21, MAP3K5, MAP3K7, MAPK1IP1L, MAPK6, MAPKAP1, MAPKAPK5, MAPRE3,
MARCHF6, MARCHF8, MARF1, MARK1, MARVELD2, MASTL, MAT1A, MATCAP2, MB21D2, MBD1, MBLAC2, MBNL1, MBOAT7, MBTD1, MCCC2, MCEE, MCL1, MCM2, MCMDC2, MCRIP1, MCRS1, MCUB, MDGA2, MDH1B, MDM2,
ME1, ME2, MED1, MED11, MED13, MED19, MED21, MED28, MED31, MED4, MEDAG, MESD, MET, METAP1, METAP2, METTL1, METTL16, METTL18, METTL24, METTL25, METTL25B, MEX3B, MFAP2, MFAP4, MFAP5,
MFSD2A, MGA, MGAT1, MGC12916, MGC15885, MGC16275, MGC72080, MGME1, MGST2, MGST3, MICAL1, MICOS10, MICOS10-NBL1, MIER1, MIER2, MIF4GD, MINDY2, MIOS, MIR100HG, MIR10B, MIR143, MIR145, MIR1538, MIR184, MIR191,
MIR196A1, MIR21, MIR2110, MIR22, MIR3124, MIR3150A, MIR3150B, MIR3175, MIR3184, MIR3185, MIR3190, MIR34B, MIR34C, MIR3650, MIR3654, MIR3655, MIR365A, MIR3690, MIR3936HG, MIR3939, MIR423, MIR4291, MIR4317, MIR4429, MIR4442

Gene list: H2BK12ac_H1
